Organism: Homo sapiens
Source: Harmonizome dataset NURSA Protein Complexes
Set type: protein complex
Association: protein-protein complex associations by identification of protein in complex recovered using IP-MS
Measurement: protein complex by immuno-precipitation followed by mass spectrometry

Genes (113):
- EEF1A2 (eukaryotic translation elongation factor 1 alpha 2)
- PCBP1 (poly(rC) binding protein 1)
- TUBB7P (tubulin beta 7 pseudogene)
- DCD (dermcidin)
- HSP90AB1 (heat shock protein 90 alpha family class B member 1)
- NUMA1 (nuclear mitotic apparatus protein 1)
- KCTD15 (potassium channel tetramerization domain containing 15)
- HNRNPCL1 (heterogeneous nuclear ribonucleoprotein C like 1)
- MLH3 (mutL homolog 3)
- EDC3 (enhancer of mRNA decapping 3)
- CCT2 (chaperonin containing TCP1 subunit 2)
- EDC4 (enhancer of mRNA decapping 4)
- DDB1 (damage specific DNA binding protein 1)
- RPL10A (ribosomal protein L10a)
- HSPA1B (heat shock protein family A (Hsp70) member 1B)
- WIPI2 (WD repeat domain, phosphoinositide interacting 2)
- JUP (junction plakoglobin)
- SF3B3 (splicing factor 3b subunit 3)
- PARP1 (poly(ADP-ribose) polymerase 1)
- B3GLCT (beta 3-glucosyltransferase)
- SMARCC2 (SWI/SNF related BAF chromatin remodeling complex subunit C2)
- GRB10 (growth factor receptor bound protein 10)
- PLEC (plectin)
- RPSA (ribosomal protein SA)
- UBQLN4 (ubiquilin 4)
- DDX17 (DEAD-box helicase 17)
- HSPA2 (heat shock protein family A (Hsp70) member 2)
- SPACA7 (sperm acrosome associated 7)
- HNRNPK (heterogeneous nuclear ribonucleoprotein K)
- DCP1A (decapping mRNA 1A)
- RPL7 (ribosomal protein L7)
- HSPB1 (heat shock protein family B (small) member 1)
- PCBP2 (poly(rC) binding protein 2)
- SNRNP200 (small nuclear ribonucleoprotein U5 subunit 200)
- RACGAP1 (Rac GTPase activating protein 1)
- GCH1 (GTP cyclohydrolase 1)
- NUCLEOLIN (nucleolin multifunctional protein)
- RUVBL2 (RuvB like AAA ATPase 2)
- EIF4A2 (eukaryotic translation initiation factor 4A2)
- KIFC3 (kinesin family member C3)
- MLH1 (mutL homolog 1)
- TUBA3E (tubulin alpha 3e)
- EEF1A1 (eukaryotic translation elongation factor 1 alpha 1)
- VIM (vimentin)
- DSG1 (desmoglein 1)
- RIF1 (replication timing regulatory factor 1)
- PATL1 (PAT1 homolog 1, processing body mRNA decay factor)
- MYO9B (myosin IXB)
- EEF1G (eukaryotic translation elongation factor 1 gamma)
- SMARCA5 (SNF2 related chromatin remodeling ATPase 5)
- RPS3 (ribosomal protein S3)
- RUVBL1 (RuvB like AAA ATPase 1)
- ESCO2 (establishment of sister chromatid cohesion N-acetyltransferase 2)
- MKI67 (marker of proliferation Ki-67)
- HSPA5 (heat shock protein family A (Hsp70) member 5)
- TUBB (tubulin beta class I)
- SP1 (Sp1 transcription factor)
- KIF2C (kinesin family member 2C)
- PTBP1 (polypyrimidine tract binding protein 1)
- MATR3 (matrin 3)
- CEP170 (centrosomal protein 170)
- SPTY2D1 (SPT2 chromatin protein domain containing 1)
- GATAD2B (GATA zinc finger domain containing 2B)
- POLDIP3 (DNA polymerase delta interacting protein 3)
- EIF4A3 (eukaryotic translation initiation factor 4A3)
- RFC2 (replication factor C subunit 2)
- SEPTIN2 (septin 2)
- TOP2A (DNA topoisomerase II alpha)
- RFC5 (replication factor C subunit 5)
- MYH9 (myosin heavy chain 9)
- TUBA1C (tubulin alpha 1c)
- XRCC5 (X-ray repair cross complementing 5)
- LMNA (lamin A/C)
- HSPA1L (heat shock protein family A (Hsp70) member 1 like)
- RPS8 (ribosomal protein S8)
- GTF2I (general transcription factor IIi)
- DDX5 (DEAD-box helicase 5)
- RBBP7 (RB binding protein 7, chromatin remodeling factor)
- YBX1 (Y-box binding protein 1)
- CRBN (cereblon)
- FHL3 (four and a half LIM domains 3)
- PRKDC (protein kinase, DNA-activated, catalytic subunit)
- LZTR1 (leucine zipper like post translational regulator 1)
- MAD1L1 (mitotic arrest deficient 1 like 1)
- C14orf93 (chromosome 14 open reading frame 93)
- XRCC6 (X-ray repair cross complementing 6)
- EXOSC10 (exosome component 10)
- UBQLN1 (ubiquilin 1)
- RFC4 (replication factor C subunit 4)
- TUBB2A (tubulin beta 2A class IIa)
- ACTG1 (actin gamma 1)
- RPLP0 (ribosomal protein lateral stalk subunit P0)
- HNRNPU (heterogeneous nuclear ribonucleoprotein U)
- TARDBP (TAR DNA binding protein)
- SYCP2L (synaptonemal complex protein 2 like)
- TUBB6 (tubulin beta 6 class V)
- FLNA (filamin A)
- NDRG1 (N-myc downstream regulated 1)
- HSPA6 (heat shock protein family A (Hsp70) member 6)
- CTNND1 (catenin delta 1)
- DSP (desmoplakin)
- HCFC1 (host cell factor C1)
- HNRNPC (heterogeneous nuclear ribonucleoprotein C)
- TUBB4B (tubulin beta 4B class IVb)
- MDC1 (mediator of DNA damage checkpoint 1)
- KIF22 (kinesin family member 22)
- EPRS1 (glutamyl-prolyl-tRNA synthetase 1)
- HNRNPM (heterogeneous nuclear ribonucleoprotein M)
- HSPA8 (heat shock protein family A (Hsp70) member 8)
- DDX3Y (DEAD-box helicase 3 Y-linked)
- H2BC10 (H2B clustered histone 10)
- OPTN (optineurin)
- RPL13 (ribosomal protein L13)

Set: BL7252 (MLH3)
